# cell fate commitment involved in formation of primary germ layer

Organism: Homo sapiens
Source: Gene Ontology annotations
Aspect: biological process
Evidence codes: IMP mutant phenotype

The commitment of cells to specific cell fates of the endoderm, ectoderm, or mesoderm as a part of gastrulation.

Genes annotated directly (1):
- POU5F1 (POU class 5 homeobox 1): involved in, IMP PMID:19736317

Further genes annotated to more specific terms (15):
CDC73 CTR9 EOMES EYA2 HOXA11 KLF4 LEO1 NANOG PAF1 PAX2 RTF1 SIX2 SOX17 SOX2 TRIM15

Identifier: GO:0060795
Parent terms: is a cell fate commitment; part of formation of primary germ layer
Child terms with annotated genes: mesodermal cell fate commitment (6); endodermal cell fate commitment (10)
